hair cell differentiation (GO:0035315)
Danio rerio, FishEnrichr library GO Biological Process GeneRIF Predicted zscore

Set type: genes predicted for the term from their co-expression with genes already linked to it

Genes (78):
- ajuba (ajuba LIM protein)
- alcamb (activated leukocyte cell adhesion molecule b)
- amotl2a (angiomotin like 2a)
- apela (apelin receptor early endogenous ligand)
- arf1 (ARF GTPase 1)
- asb11 (ankyrin repeat and SOCS box containing 11)
- bmp2b (bone morphogenetic protein 2b)
- boc (BOC cell adhesion associated, oncogene regulated)
- carm1 (coactivator associated arginine methyltransferase 1)
- ccnd1 (cyclin D1)
- cdkn1ca (cyclin dependent kinase inhibitor 1Ca)
- col18a1a (collagen type XVIII alpha 1 chain a)
- col4a5 (collagen type IV alpha 5 chain)
- col4a6 (collagen, type IV, alpha 6)
- cxcr4a (C-X-C motif chemokine receptor 4a)
- ddx27 (DEAD-box helicase 27)
- ddx39ab (DExD-box helicase 39Ab)
- dkc1 (dyskerin pseudouridine synthase 1)
- dld (deltaD)
- dlx3b (distal-less homeobox 3b)
- dvl2 (dishevelled segment polarity protein 2)
- eif4ebp3l (eukaryotic translation initiation factor 4E binding protein 3, like)
- elavl1a (ELAV like RNA binding protein 1a)
- ephb4b (eph receptor B4b)
- etv4 (ETS variant transcription factor 4)
- ewsr1a (EWS RNA binding protein 1a)
- ezh2 (enhancer of zeste 2 polycomb repressive complex 2 subunit)
- fbl (fibrillarin rRNA 2'-O-methyltransferase)
- fgfr1a (fibroblast growth factor receptor 1a)
- foxd3 (forkhead box D3)
- fzd7a (frizzled class receptor 7a)
- gli2a (GLI family zinc finger 2a)
- gpc4 (glypican 4)
- gspt1l (G1 to S phase transition 1, like)
- hars (histidyl-tRNA synthetase)
- hdac1 (histone deacetylase 1)
- hoxd4a (homeobox D4a)
- id1 (inhibitor of DNA binding 1, HLH protein)
- igf2bp1 (insulin like growth factor 2 mRNA binding protein 1)
- lamb1a (laminin subunit beta 1a)
- mapk14a (mitogen-activated protein kinase 14a)
- naca (nascent polypeptide associated complex subunit alpha)
- nipblb (NIPBL cohesin loading factor b)
- notch3 (notch receptor 3)
- paics (phosphoribosylaminoimidazole carboxylase, phosphoribosylaminoimidazole succinocarboxamide synthetase)
- panx1a (pannexin 1a)
- pcdh18b (protocadherin 18b)
- pcna (proliferating cell nuclear antigen)
- pes1 (pescadillo ribosomal biogenesis factor 1)
- plrg1 (pleiotropic regulator 1)
- pmela (premelanosome protein a)
- pou5f3 (POU domain, class 5, transcription factor 3)
- prim1 (DNA primase subunit 1)
- rac1a (Rac family small GTPase 1a)
- ryk (receptor like tyrosine kinase)
- sae1 (SUMO1 activating enzyme subunit 1)
- selenoh (selenoprotein H)
- sfrp1a (secreted frizzled-related protein 1a)
- slc24a5 (solute carrier family 24 member 5)
- slc43a1a (solute carrier family 43 member 1a)
- slc45a2 (solute carrier family 45 member 2)
- smarca4a (SWI/SNF related BAF chromatin remodeling complex subunit ATPase 4a)
- smo (smoothened, frizzled class receptor)
- snai1a (snail family zinc finger 1a)
- snu13b (SNU13 homolog, small nuclear ribonucleoprotein b (U4/U6.U5))
- sox11a (SRY-box transcription factor 11a)
- sox19a (SRY-box transcription factor 19a)
- sox21a (SRY-box transcription factor 21a)
- ssrp1a (structure specific recognition protein 1a)
- stm (starmaker)
- tfap2c (transcription factor AP-2 gamma (activating enhancer binding protein 2 gamma))
- tp53 (tumor protein p53)
- vangl2 (VANGL planar cell polarity protein 2)
- vox (ventral homeobox)
- wls (Wnt ligand secretion mediator)
- wnt5b (wingless-type MMTV integration site family, member 5b)
- yap1 (Yes1 associated transcriptional regulator)
- ybx1 (Y box binding protein 1)
